# beta thalassemia

Organism: Rattus norvegicus
Source: Alliance of Genome Resources disease annotations
Evidence codes: IEA electronic annotation

A thalassemia characterized by the reduced or absent synthesis of the beta globin chains of hemoglobin.

Associated genes (25):
- Klf1 (KLF transcription factor 1): implicated via orthology, IEA based on Klf1 (Mmu)
- Apob (apolipoprotein B): marker via orthology, IEA based on APOB (Hsa)
- RT1-B (RT1 class II, locus B): implicated via orthology, IEA based on HLA-DQB1 (Hsa)
- Gh1 (growth hormone 1): implicated via orthology, IEA based on GH1 (Hsa)
- Il6 (interleukin 6): marker via orthology, IEA based on IL6 (Hsa)
- Tert (telomerase reverse transcriptase): marker via orthology, IEA based on TERT (Hsa)
- Hbb-bt (hemoglobin, beta adult t chain): implicated via orthology, IEA based on HBB (Hsa), Hbb-b1 (Mmu)
- Apoe (apolipoprotein E): marker via orthology, IEA based on APOE (Hsa)
- Hfe (homeostatic iron regulator): implicated via orthology, IEA based on HFE (Hsa)
- Col1a1 (collagen type I alpha 1 chain): implicated via orthology, IEA based on COL1A1 (Hsa)
- Hbb-b1 (hemoglobin, beta adult major chain): implicated via orthology, IEA based on HBB (Hsa), Hbb-b1 (Mmu)
- Gsr (glutathione-disulfide reductase): marker via orthology, IEA based on GSR (Hsa)
- Igfbp3 (insulin-like growth factor binding protein 3): marker via orthology, IEA based on IGFBP3 (Hsa)
- Pon1 (paraoxonase 1): marker via orthology, IEA based on PON1 (Hsa)
- Hp (haptoglobin): marker via orthology, IEA based on HP (Hsa)
- Hbs1l (HBS1-like translational GTPase): implicated via orthology, IEA based on HBS1L (Hsa)
- RT1-Bb (RT1 class II, locus Bb): implicated via orthology, IEA based on HLA-DQB1 (Hsa)
- Bcl11a (BCL11 transcription factor A): implicated via orthology, IEA based on BCL11A (Hsa)
- Hamp (hepcidin antimicrobial peptide): marker via orthology, IEA based on HAMP (Hsa)
- Gata1 (GATA binding protein 1): implicated via orthology, IEA based on GATA1 (Hsa)
- Hbbl1 (hemoglobin subunit beta like 1): implicated via orthology, IEA based on HBB (Hsa), Hbb-b1 (Mmu)
- Tnf (tumor necrosis factor): implicated via orthology, IEA based on TNF (Hsa)
- Gstt1 (glutathione S-transferase theta 1): implicated via orthology, IEA based on GSTT1 (Hsa)
- Il1a (interleukin 1 alpha): marker via orthology, IEA based on IL1A (Hsa)
- Cfb (complement factor B): marker via orthology, IEA based on CFB (Hsa)

Further genes annotated to more specific terms (4):
Hbe2, Hbg1, Ins1, Ins2

Identifier: DOID:12241
Synonyms: Beta-thalassemia, lermontov type; beta thalassemias; beta Type Microcytemia; beta Type Microcytemias; beta Type Thalassemia; beta Type Thalassemias
Parent terms: is a thalassemia
Child terms with annotated genes: autosomal dominant beta thalassemia (3); beta-thalassemia major (3); delta beta-thalassemia (5); X-linked thrombocytopenia with beta-thalassemia (1)
